Organism: Homo sapiens
Source: miEAA, NPInter mature

microRNAs (2):
- hsa-miR-16-1-3p
- hsa-miR-550a-5p

microRNA set: TXLNG
